DFFB
Homo sapiens, Harmonizome dataset NURSA Protein-Protein Interactions

DNA fragmentation factor, 40kDa, beta polypeptide (caspase-activated DNase). Apoptosis is a cell death process that removes toxic and/or useless cells during mammalian development. The apoptotic process is accompanied by shrinkage and fragmentation of the cells and nuclei and degradation of the chromosomal DNA into nucleosomal units. DNA fragmentation factor (DFF) is a heterodimeric protein of 40-kD (DFFB) and 45-kD (DFFA) subunits. DFFA is the substrate for caspase-3 and triggers DNA fragmentation during apoptosis. DFF becomes activated when DFFA is cleaved by caspase-3. The cleaved fragments of DFFA dissociate from DFFB, the active component of DFF. DFFB has been found to trigger both DNA fragmentation and chromatin condensation during apoptosis. Alternatively spliced transcript variants encoding distinct isoforms have been found for this gene but the biological validity of some of these variants has not been determined. [provided by RefSeq, Sep 2013] (NCBI Entrez Gene Database, 1677)

Link: http://www.ncbi.nlm.nih.gov/gene/1677
Set type: interacting protein
Association: protein-protein associations by co-occurrence of proteins in complexes recovered using IP-MS
Measurement: protein complex by immuno-precipitation followed by mass spectrometry

Genes (1):
DFFA
